# cardiofaciocutaneous syndrome 2

Organism: Rattus norvegicus
Source: Rat Genome Database disease ontology annotations
Evidence codes: ISO sequence orthology

A cardiofaciocutaneous syndrome that has material basis in heterozygous mutation in the KRAS gene on chromosome 12p12.1.

Genes annotated directly (1):
- Kras (KRAS proto-oncogene, GTPase): ISO from OMIM; ISO from ClinVar PMID:15696205

Identifier: DOID:0111461
Synonyms: CFC2
Parent terms: is a autosomal dominant disease; is a cardiofaciocutaneous syndrome
